Organism: Homo sapiens
Source: Enrichr library BioPlex 2017
Set type: proteins that physically interact with the named protein or belong to its complex
Resource: http://bioplex.hms.harvard.edu/

Genes (31):
ACAD9, ECSIT, MT-ND1, MT-ND2, MT-ND4, MT-ND5, NDUFA12, NDUFA2, NDUFA3, NDUFA5, NDUFA7, NDUFA9, NDUFAF1, NDUFAF4, NDUFAF5, NDUFB1, NDUFB11, NDUFB3, NDUFB5, NDUFB6, NDUFB8, NDUFB9, NDUFS1, NDUFS2, NDUFS4,
NDUFS6, NDUFS7, NDUFS8, NDUFV1, NDUFV2, NDUFV3

Gene list: NDUFS3
